Disease: immunodeficiency, developmental delay, and hypohomocysteinemia
Species: Mus musculus
Database: Alliance of Genome Resources disease annotations
Description: An autosomal dominant intellectual developmental disorder characterized by immunodeficiency, mildly delayed psychomotor development, poor overall growth from infancy, and hypohomocysteinemia that has material basis in heterozygous mutation in the NFE2L2 gene on chromosome 2q31.
Identifier: DOID:0070747
Synonyms: IMDDHH
Parent terms: is a autosomal dominant intellectual developmental disorder; is a primary immunodeficiency disease; is a Developmental Disabilities; is a amino acid metabolic disorder
Evidence codes: IEA electronic annotation

Associated genes (1):
- Nfe2l2 (nuclear factor, erythroid derived 2, like 2): implicated via orthology, IEA based on NFE2L2 (Hsa)
